microRNA set: methylation-dependent protein binding (GO:0140034)
Species: Mus musculus
Database: miEAA, GO Annotations indirect mature

microRNAs (3):
- mmu-miR-223-3p
- mmu-miR-340-5p
- mmu-miR-7b-5p
